Organism: Homo sapiens
Source: DisGeNET, all sources
Class: Laboratory Procedure

Score 0.1 to 0.3 (6):
- ADARB1 (adenosine deaminase RNA specific B1)
- TEAD1 (TEA domain transcription factor 1)
- SEM1 (SEM1 26S proteasome subunit)
- MYT1L (myelin transcription factor 1 like)
- TENM3 (teneurin transmembrane protein 3)
- MYH14 (myosin heavy chain 14)

Disease: Platinum measurement
UMLS: C0202455
